Transcription factor: PHF5A (PHD finger protein 5A) (part 3 of 3)
Species: Homo sapiens
Database: TFLink, small- and large-scale evidence

Targets, continued:
TVP23B, VWCE, MND1, SPC25, DYNC2I2, EPM2AIP1, DDX51, BUB3, SLC25A35, MST1, IPO11, PIGO, ITGB3BP, GET4, SIVA1, ESPL1, P2RX6, GLTPD2, ZSCAN29, NOMO3, NRBF2, SYNGR4, MTO1, ETV5, GSK3A,
POLR2J3, SETDB1, MTDH, PTBP2, INTS11, TF, TBCD, ZNF217, MSH5, DDX1, IMPA2, RGS7, URI1, RBPJ, C20orf203, DHRS4L2, CBX5, TDRD7, EXOSC9, TECR, SPATS2L, ST3GAL1, SDC1, CPSF4, SAPCD1,
TMEM186, KDM1A, GUCD1, EPHB4, MYO1F, ZNF260, ZNF813, SRD5A3, HJV, ZBTB9, PLEKHA3, SLC15A4, TGFBR2, CHERP, CALR3, RNFT1, MEIS1, ZNF487, ZC3H3, MBD6, ZNF526, PSMA6, CBR4, RAB12, ZSCAN12,
PGAP6, ZNF236, KLHL22, GEMIN7, PNO1, CCNK, ZFYVE21, SAFB, LIX1L, CCDC159, GTF2E2, SP110, EIF5B, ZNF491, MAP3K6, RNF38, TMEM128, KDSR, WDR54, RAB8B, NIPBL, PIWIL2, ZNF513, ARHGEF11, RPL24,
MSX1, RPF2, TMEM45B, ANAPC5, EXD3, TTYH1, DGCR2, SSU72, FBXO11, RAB14, PTGES2, SMG8, MMRN2, E2F4, AP4S1, RMP64, AP3B1, RPL23, ACTR2, HLF, TMEM250, CALM2, FBXO45, ZNF596, SMNDC1,
HEATR3, THOC1, MECR, TLK2, VPS4A, NFE2, PDE8A, SGSM3, ZSCAN31, SET, RALGDS, LPIN3, GMPPA, TASOR2, DCUN1D2, PGPEP1, PGGT1B, TRIM67, EPOR, SIX4, HEYL, RMI1, CLDN24, MFAP3, ZNF709,
PATL1, PIK3R5, ATP1A1, MMP14, ZNF436, LRRC37B, POLI, RWDD4, RBL1, CDK1, CRELD1, DHX58, DLEU1, GATA4, CENPX, NDUFA9, MITD1, SLC4A2, LPIN1, DDX41, HTATSF1, MID1IP1, C1QL1, RPS19, JSRP1,
SREBF1, ARL5A, UNC93A, PGCKA1, HSPA1A, KIAA0319, RBM23, WDR47, SLC35E3, MEP1A, DR1, DEPDC7, RAPGEF1, ZNF530, JPT1, WDR74, POMT1, SLC5A6, DKFZp434P228, ARHGAP18, TMEM150B, STXBP2, RERE, PTCH1, LGR4,
MTA2, CHID1, TMEM222, MEMO1, MOK, VPS33B, SEMA7A, CNKSR3, EIF2AK1, C4orf46, BMS1, ITGAV, CCDC78, UIMC1, EXOC1, STPG3, MASP2, FKBP5, NEURL4, EFNA1, ADPRS, RPL37, TAPT1, STIM2, ABCC4,
TMEM45A, ST6GALNAC2, AGFG2, HERC5, ADAM10, SPHK1, ZC3H10, MIMS1, VIPAS39, TSC2, ARPC3, SLC39A9, TMEM167B, CRBN, PLD6, AP3M2, NPEPPS, MTHFD2L, NAT9, CDIPT, MAPRE3, PIEZO1, STRADB, UBE2G1, YJU2B,
MED26, PDP2, CALM1, HIVEP1, CNTD1, SLC25A23, CDK12, MEX3A, DBNDD2, ZNF597, PRPSAP1, FIGNL1, UBA1, METTL25B, SH3YL1, DTWD1, SYCE3, HIRA, BAIAP2, DUT, FOXL1, TUBG1, SPHK2, WDR93, SHARPIN,
IMPDH2, KCTD8, ACOT11, ZNF497, ANKS4B, SDAD1, SOAT2, CSNK2B, NSUN6, CCDC34, ALDH3A1, PCNT, TMEM254, KNL1, CCT4, CGN, SETD4, AGER, UBOX5, RRP1, LONP2, FER, RGS5, LYST, ZNF304,
ABTB2, HTD2, ZNF391, LYNX1, NBEAL1, COMMD2, SART3, CACNB1, FOXO4, DCUN1D5, CCDC110, RFX2, MKRN3, APOC2, ADD1, ARMC8, GPALPP1, KLHL27, FAM216A, DPH5, GNMT, EARS2, SKIL, TAF5, NSMF,
LBX1, KHDRBS3, MED18, KRT23, FBXO48, MCM9, DERL2, KIAA1191, CBFA2T2, CAMLG, PARL, LIMD1, HLA-DMA, OSBP2, DAD1, C1orf122, STKLD1, SIRAL2, C22orf46P, MEGF8, RMDN3, NUS1, BRD2, CTCF, CHD1,
NR1I3, ARFGEF3, FOXA1, SETD9, SRRD, ENSA, GTF2B, ZNF658, CCL15-CCL14, C2, NFKB1, SERPINA5, QDPR, SIK3, KANK4, ECI2, TSPEAR, ZNF784, EEF1AKMT3, COX14, BTBD3, MTFR1, DGUOK, COL4A2, STAU2,
UTP6, RANBP6, FBN3, NASP, TNPO2, CRIP2, SUPT5H, PVRIG, FKTN, GSTCD, CHURC1, TMEM245, OPA1, TMEM8B, SACK1H, HELZ, INTS15, CCT3, APOA1, ACSL4, C3orf36, TMEM39A, RAN, LRP11, UPF3B,
ZFR, NCAPG, ZBTB2, PPP1R37, DMAC2L, RAB40C, PCK1, SAT2, U2SURP, MRPL46, SPIN4, LIG4, SRM, SRA1, EAF1, DRG1, RDH10, CHGA, CUL3, MIS18A, HSD17B10, ZFYVE1, VGLL4, NANP, SLC25A10,
BET1L, TMEM223, NDUFAF1, SALL2, ALOXE3, ITGA7, BIRC5, IL17B, EPRS1, EPG5, RPUSD3, ELAPOR1, C12orf60, DHX29, CEP164, MFSD12, IRS1, HEBP2, RRM2, UTP20, SF3B3, FKBP14, ANKRD11, FBXO5, FHIT,
TMA16, FNTA, PROKR1, SLC25A26, CHTF8, GPBP1L1, SLC7A11, LAMP2, YY1AP1, GRB2, LRRC23, NDUFAF8, PLEKHG6, OCEL1, DPAGT1, HCAR2, PHACTR4, SLC12A1, ARL8A, WDR45, EEF1B2, ATAT1, SAMD4B, GRK4, CEP112,
NEK10, SLC9A5, DCXR, PPP1R9A, RNF121, ANO7, C1GALT1C1, EDC4, HSPB9, ZMAT3, TMEM65, ZIC2, PPP1CA, FOXO6, PHC1, CANX, HEY2, SEMA6A, STX17, PIGN, ALOX12B, CES2, NSUN5, ZNF775, IFT52,
KIAA0586, EPB41L5, HNF4A, ZNF517, ANKRD1, TAPBPL, FOXP1, NHEJ1, CCSER2, CNIH2, RPP25, SPCS3, SF3B4, ENTPD4, TTLL4, NLN, SERPINB6, SIGIRR, STIM1, ALCAM, SPATA12, SPATA6L, AKAP9, PLAAT5, NCBP2AS2,
IGDCC3, USP48, CD8A, BBLN, HBEGF, ZBTB35, PRPF18, NAB2, DDX56, ZNF780A, TP53INP2, CHDH, MAP4K5, RSBN1L, MADCAM1, CYC1, UBE2J2, TBCB, FLVCR2, RAB5A, HMGA1, EAF2, SNAPC2, FBXL4, OAT,
PIGL, MEA1, PLIN3, WDR33, DNAJC16, RNF207, EIF2B5, SOCS6, PRR18, EEIG1, ELP4, MMP11, TRIM13, INTS1, PPIG, TMEM256-PLSCR3, ZNF321P, DCBLD2, WWC3, DNMT3A, PCYT1A, NIPSNAP1, SOCS5, NUP93, TEX30,
GEN1, POU6F2, THAP6, TXNL4A, AIG1, ID2, ACO2, RPS15A, ITGA9, GLYCTK, NRM, NFKBIL1, BNIP2, ITGA2B, SAP30, CENPW, KARS1, YTHDC1, SYNGAP1, AAK1, BANP, TMEM263, CDC5L, RPLP2, ELOB,
ALG12, TATDN2, HMGXB4, RPL26, RND3, IMMP1L, NGEF, ZNF629, PXN, ZMAT2, URM1, ZNF570, SURF6, TAF8, BTBD18, CKLF, MRPS2, YIF1A, GCLC, RMDN2, WDFY3, DCAF16, SLC35C1, ZNF440, CEP85,
RPL18, MYL6, BRAT1, TET3, SETD3, LRPPRC, SLC25A12, NES, GNS, DALRD3, CMTM8, ABCF3, SLC17A6, NUTM1, GSDMB, TMEM143, TMTC1, BDH2, MESD, TFRC, PSMG3, LCN8, RTKN2, SLC25A53, RFPL2,
CKAP2L, ZNF319, EXOC3L4, SENP3, TOR1A, PMPCB, GCA, YARS1, SLC35A1, VAC14, METTL2A, DEDD2, SUCLA2, SHOC1, MPG, SULT1A1, FBXO33, VAMP2, SLC43A2, ARRB2, SLC25A43, RNF6, ACOX1, FAM222B, BRD10,
PLAT, MRPL12, BTG3, ANKMY1, ZNF593, TAF1C, VRTN, ENTR1, COMMD9, WDPCP, ACSF3, TIAL1, IDH1, COTL1, PEX11B, ALG9, H2BC4, ORMDL1, CPT1B, SNAP47, TMEM161A, ANKRA2, TCFL5, MTF2, ACOT2,
CEP57L1, ZNF408, KRT18, RAG1, TSKU, PLIN5, IST1, HPS5, ZNF599, RND1, RANBP9, DHCR24, TBC1D2, RGS12, HPCAL1, UBXN11, RMND5A, CCNH, PARPBP, AHCY, CEMP1, METTL23, FAM50A, DUSP10, CATSPERD,
ZNF169, NDRG2, CCDC149, NUB1, SERPINA7, CDPF1, DNAH14, TMEM131, MRPL27, ARHGEF16, PICALM, LRP3, ZNF419, MCCC1, GVQW3, GRM1, ATG10, SIL1, CABIN1, RAP1GAP, NR1H2, CDC25C, ZNF385A, ISYNA1, MSTO1,
SMARCD2, UTP25, SNAI1, RUSF1, MICOS10, PRPSAP2, OSER1, B3GNT8, PRRT1B, FOXO3, ANKRD12, TMEM208, RALGAPA1, SHLD2, SFXN5, YAE1, HGH1, POLM, PUSL1, BTN3A1, RORA, ZNF749, SH3PXD2A, CPD, OTOP2,
KDM4A, FEN1, MAPK11, CYP27A1, RBBP8, CCDC137, ZNF701, ACIN1, NUP153, COA4, NANOS2, RRP15, SWT1, NUFIP2, ZNF227, STAG2, XYLT2, ZFAND1, ATP5IF1, ISOC2, PRELID1, ZFTRAF1, DNAI7, PBDC1, DTD2,
TRABD2A, PSAP, NOP14, ECPAS, TRIM36, RPL15, EXTL2, CAPZA1, ENOPH1, NOP56, AIF1, GLCE, SRSF11, XPO5, PPP1R2, ZSWIM1, CDC40, PEX10, USP35, FAM86B1, NAT8, FOXRED2, FBXO9, RPS12, ARSG,
ELOVL2, ATP6V1C1, NYAP1, TIMM17A, LCMT2, DUSP11, SATB1, RSBN1, A2M, HSPA4L, PDPR, NUDC, C22orf23, BRMS1L, SNRNP48, SLC66A2, KLC2, ZNF680, DNAJC5, SUN2, G6PC1, S100A16, BCL2L12, JMJD4, EPHA1,
TFF1, BET1, PNPLA8, FBXL17, AGPAT1, ATG4B, AGGF1, MGA, KDM1B, CCDC22, CBX7, ERLIN1, LMNB1, CCDC87, ZFP69B, MRPL53, PELI1, TRAF6, ALDH18A1, PIAS3, CIAO3, TIPE2, BHLHE40, GOLGB1, PLGRKT,
SLC9A6, QNG1, HNRNPDL, PPT2, COX19, PLEKHM1, CARD19, ATRN, ARMC10, MYH7B, SPICE1, SYNGR1, PFDN1, TSPAN10, SLC25A22, PCGF3, CCZ1, SSNA1, ABCD4, TMEM87A, PIGB, E2F7, MMAB, FAM76B, WRAP53,
MRPL52, KCTD6, COMMD10, GAD1, SLC2A9, RNF214, GKAP1, CTXN1, MIEF1, SQSTM1, TMEM129, IFT70A, STK40, POLE2, ATP5MF-PTCD1, LRP12, LIN9, APOBEC3B, TPR, UBXN2B, CAPN10, PGBD5, ISL2, CDV3, TSLIG2,
TEAD4, AARSD1, MEIS2, OAZ2, MBTPS1, FHIP1B, PINX1, SLC26A11, CEP20, GALNT1, PHF6, TSPAN9, SGMS1, RPL19, IER2, DRAP1, INTS5, BPHL, ZNF579, HDGF, MRPL40, GLOD5, TMX2, NAPB, TIMM29,
PRDM11, DDAH2, ZNF343, ADH6, CCDC107, GJC3, ANKRD62, KIF20A, GTF3C1, RPL39, PELP1, NATD1, ZNF844, RPRD1B, LLPH, UQCRB, TRMT44, TMF1, CCP110, NDUFA2, ADGRA3, RAPGEFL1, PCSK1, FASTK, BROX,
DFFA, RPL3, CIC, ANKS6, POLR2D, PRSS27, PHF10, RABL2A, ARPC4, SNAPIN, DUSP14, VARS2, NAMPT, TOM1L2, FMNL2, HDDC3, KAT2A, HSF2, GNAQ, DNASE1, USP21, PLAC9, IFT81, WIPI1, LYRM2,
GNA13, REEP3, DHX37, HECTD2, KRT10-AS1, RIOK2, TUBB, RPL36, NFIC, IL3RA, GMPR2, IPO8, WBP2, TTC4, STX6, PHC2, POT1, EEF1A1, SERPINB9, HPS4, KNOP1, FAH, PTRH2, HNRNPD, SUMF2,
CLUL1, TIGD5, SYNM, SGO1, RIPK1, RNF114, LIM2, XPR1, ZMIZ1, ZFAND2A, MYO15A, HEG1, ABHD18, TMPRSS3, LMF1, IFI30, BCKDK, EFNA3, SEC22C, PKM, VPS36, FASTKD1, MACF1, RELL1, REPS1,
TOGARAM2, PABPC4, PPIL2, MAFF, DDX23, REXO1, PIGG, EDEM1, DENND6B, RASD1, HOXA5, ZNHIT2, WDR36, VPS33A, RAD51AP1, FNDC3B, PHB1, MISFA, C17orf75, ARID3A, NEK1, UGGT2, TNPO1, RAB3D, CAMKK1,
SS18L1, KLHDC2, APBB1, TADA1, CCL27, ICAM3, HIRIP3, STX3, CLDN12, PPCS, PYGO1, RALGPS1, TAF3, RPS18, COLGALT1, MCAM, SLC8B1, TMEM170A, CLHC1, FCHO1, DNTTIP2, POLR2L, MOGS, TMEM44, ZNF594,
PDS5B, BCR, SNF8, BRD7, ARHGAP44, HEATR1, ZNF286A, HIF1A, TMEM11, ADAT3, RHOF, MED19, ZNF668, RPL7A, MIS12, FAM117A, ARG1, GRIN2C, RELA, CRIM1, GPR137, BAG6, H2AC11, MDH1B, BCL6B,
TGFB1, CRAT, MTSS2, AP5Z1, ZNF337, TLCD3B, SZRD1, RAB3GAP2, PRPF39, CNOT7, USP22, PRKN, FAU, ZFP2, CNTN2, SPATA4, MCM8, MCTS1, GIPC1, RAB11FIP5, TZMP1, ACTL6B, IDUA, ZCCHC10, SDC4,
MYDGF, RNF123, RPL21, ATP7B, SWAP70, DOT1L, HECTD4, PCBP4, HELLS, ADGRG3, GSTM4, DGKD, CFAP126, APOE, TRMT61B, DIP2C, MYNN, LMNA, STK33, CHMP7, VPS28, VSTM2A, RETREG3, RAPH1, CAPRIN1,
POLR2K, DNAJB13, CEP350, CS, BICDL2, ZNF205, GABRE, ARHGDIA, ATP2A2, PLA2G4C, TTI2, PANK1, SLC12A7, HMGCS1, ARL2-SNX15, IFITM2, MAK, ICAM4, SPEF2, CCND3, ACSL1, NAGA, TGOLN2, DPH1, ORC5,
BCAS1, FHAD1, ARL6IP4, RALGPS2, FBXL19, FBXO31, NDUFB10, CDC23, VPS51, HSPE1-MOB4, FAM3C, SVIP, KLB, FOXJ3, PEF1, TEX261, ZNF442, SKP1, BABAM2, LRRC59, PRR7, L3MBTL1, DCUN1D3, TBL2, ARHGAP17,
ADGRA2, YIPF2, LMBRD2, UGDH, NUDT13, BRMS1, TOMM6, MICOS10-NBL1, AARS1, VKORC1, PAX8, MAB21L3, SAMD10, IL17RE, FRMD4A, PCM1, PPP5D1P, TMEM18, C3orf86P, SHLD1, XRN2, CUEDC1, FCF1, AURKB, PEBP1,
CEP162, H2BC11, KLHL26, BFAR, SLC6A14, TNNI3, MPST, REG4, NEK7, EBNA1BP2, SLC45A4, PIAS2, BAD, MTRF1L, LGALSL, VPS50, ADAM28, SUCLG1, TGFBR3L, PARK7, MAD1L1, PGK1, HINT2, EXOSC3, GCN1,
FGGY, KPNA6, NUP214, PPP3CA, AMDHD1, PFKFB4, BCAM, ARHGAP24, NFKBIA, CENPA, TBC1D10A, LYSMD1, RCBTB2, FBXO10, LTBP2, GRSF1, PTP4A1, ATG12, MACO1, TSPO, NOXA1, TARBP2, CTSA, UBE2V1, ANKRD2,
KNTC1, FKBP2, NOSIP, PTK6, PPL, URB1, SORD, EXO1, ZNF112, EXO5, MYG1, ZNF23, DNAJC11, C1RL, GPNMB, CCDC163, SRP9, LRFN2, PPIH, PURG, RNF130, SLC43A1, MYO10, ATXN2L, NRG1,
C8B, TIPRL, ADSL, TFPT, SDHAF1, IQCB1, WASHC5, TMEM82, CACYBP, RAD9A, CBY1, EMILIN2, SERINC4, CFAP65, F12, UEVLD, RPS6KB2, VBP1, KAT14, LZTR1, ZNF684, RABGAP1L, DEPDC4, FXR1, TACO1,
KBTBD7, TTL, SCG5, POLR2F, MSANTD2, POLD3, SSBP1, SLC28A1, GIT2, TGIF1, KBTBD6, AGO2, RBM41, B4GAT1, CEP89, LYPD5, NUDT8, SUN3, OPRM1, UFSP2, ARHGAP40, ZNF10, MOCOS, CCDC191, RNF34,
AP2S1, FAM228B, SUCO, PDCD10, COL22A1, MPND, ALG3, SMIM1, PGAP1, MXRA8, PRICKLE1, HMOX2, AMH, CISD3, PPP4R3B, HINT3, BICD1, DAPK2, STXBP6, HAUS8, PRXL2B, ITGB1BP1, KCTD7, UBQLN2, UBQLN4,
ZSCAN26, PSMB1, AGBL5, TRAPPC12, LTBP1, ABCD3, DCTN1, TMEM121, KLHDC10, USP2, HS3ST2, ARPC4-TTLL3, RASSF5, ARFIP2, ADAM11, PRPF6, RNF168, FPGS, LRRC40, ERGIC3, CDC42SE2, PBX3, NDUFB4, ARHGEF12, LITAFD,
PYGB, FGF21, SPTAN1, TCEA2, POP4, ATF7, KATNB1, FAM193B, CST5, ZNF576, TBC1D14, TFR2, CH25H, DDI2, ACTR5, RPP40, TRIM24, SNX3, USHBP1, MDH2, TBK1, ARHGAP4, PRAP1, UTP11, GTF2I,
COL21A1, RHBG, SEC22B, PROZ, TNK2, GSPT1, NOL3, RPA1, DISC1, FBXO36, CREBL2, ZNF608, IFNAR1, FBXL15, PFKFB3, AP1S1, COQ5, UNC45A, METTL2B, COX4I1, RAB24, GTF3C2, UBAP1L, MTX3, NUDT7,
LARS2, ELOVL6, IRF2, VMA12, SHANK2, ZNF225, EFHD1, CEP95, DNAJC8, COX10, VCF1, DYNLL1, TTLL1, CREBZF, WDCP, RFC3, FAM193A, CDC42SE1, FAM78B, NXT1, FOSB, KDM2A, IQANK1, FAAP20, LOX,
RPL27, SFT2D2, ATP6V0E2, CHCHD10, ZBTB10, RRP36, FHL2, CRIPT, MRPL44, MTRFR, CORO1A, DNAAF10, RNF24, ABHD3, RNF43, C8orf44, TASP1, H2BC13, METAP1D, COL19A1, UCHL5, QPCTL, TMED5, ZNF354A, GET3,
CASP4, USP44, UBXN4, SCAPER, SEZ6, EEFSEC, TP53BP2, ZNF439, RBM17, RCC1, KCTD17, CLDN1, IFRD1, PDE4D, STX18, CINP, RAF1, PRDX3, PLCG2, AQP7, SLC36A1, PSMA4, MMP23B, DNAH2, MYBPC1,
SPRY2, SLC25A4, NEK4, SIGMAR1, PIP5KL1, TBKBP1, LHFPL5, TRIM56, NDUFA13, PLAGL2, MT1F, CLK3, PGBD1, CAD, DCAF8, EHMT1, CYP20A1, SERPINI1, RPS19BP1, GCC2, GTF2H3, MARCHF10, ZNF622, ALG11, XRCC5,
CFAP299, ZNF425, ILK, REXO5, PROSER3, COQ10B, COMMD4, RPL31, TMEM116, BCL2L2, NEDD8-MDP1, MRPL38, CDS1, MACROD1, ZFP90, ASXL1, NOCT, TBP, COG8, MTNAP1, AASDH, SLC2A8, ATP5F1A, NR2F1, ZNF746,
MRPL4, MKS1, AP1G2, TRABD2B, PML, CSPP1, EFCAB10, AJAP1, BHLHA15, ZNF598, DIAPH1, CLU, UNC5CL, VPS72, TJP2, TRAV41, GPR35, SF3B1, ABTB3, PTP4A2, FNDC10, ZDHHC14, SETD5, MEST, CA14,
DDB2, UBE2F, N4BP1, KGD4, TBCCD1, SLC38A1, E2F6, LMF2, RFLNA, BTG2, PTRH1, MEN1, NCSTN, EIF3J, COIL, KPNA3, PPP2CA, AIFM3, SLC35A3, YIPF4, SH2D6, IFT54, BBS9, TXNL4B, FBXO46,
EIF2S2, SLC31A2, TTC7A, RAB17, ADPRM, ODF2, RBM45, RGS20, ASF1A, SLC5A2, APOH, ZNF221, FAM177B, MRPL35, PABIR3, ARRDC2, TK2, LRRC8C, YKT6, SLC1A4, SEMA4G, POP7, ZNF432, STRADA, RPL23A,
INPP4A, SLC51B, HEXIM1, B4GALT4, MED24, PRKCE, PCNX1, PRKAG2, ZNF285, PACRGL, TAB3, S100PBP, ZNF160, TMEM220, CSTPP1, MTX2, MLXIPL, SLC12A4, SORL1, PSCA, IZUMO4, CCS, LPP, PLD1, ALDH4A1,
ARHGAP27, RUNDC3A, ORMDL2, PRKCH, SH3PXD2B, TGIF2, TNFAIP3, GPC6, DDX28, ADGRF3, MAGOHB, TEX19, DPY30, CILK1, PITRM1, SRPK2, GPT, SPMIP4, PRRC2C, MNMIP1, AGPS, GPR37L1, CCNE1, FBXO25, RIN2,
ITGAE, RANGRF, CENPI, EDAR, PTPN3, ZNF879, MED15, HUS1, SLC16A5, TNRC6A, AKR1A1, GUSB, BTBD19, TVP23C, SAP18, PCNP, IGLV9-49, PPWD1, KRTAP5-5, TOMM20, KATNAL2, LGALS1, SLC12A9, EXOSC6, JADE1,
TMED7, VAX2, NDUFB7, MRTFA, GRIN1, CYB561D1, NDUFS3, PARM1, COPZ1, ATP8B2, FBXL16, ZNF706, GPATCH2, FNBP1, KMT2C, TMEM87B, TBPL1, EXOSC4, LRRC8A, TRIM33, CCDC92, ATRX, ARSD, PAAT, FILIP1L,
DLX6, CCDC138, EHBP1, IGFALS, SFRP4, TXNRD3, RASGRF1, POC1B-GALNT4, FRRS1, KDM2B, B3GLCT, STAT5B, HIKESHI, PTK7, MAU2, ENPP3, SFXN4, PAXBP1, SERPINA11, CBX1, FAM20C, RUVBL1, ZNF446, PPP2R2A, TUBA1B,
SYP, ALG13, CCDC86, HSCB, CDKN2C, ASAP1, SCAMP1, CCDC57, RPUSD2, SARDH, POLDIP2, ATP1B1, COG3, PRPF40A, ZNF674, NTAN1, DDX39A, SETMAR, SIK2, ZNF583, EPSTI1, KCNH1, TXNDC17, UTP3, AMN1,
ZNF268, CRHR1, ZYG11A, MOB3B, UAP1, HNRNPLL, UBFD1, CDK2AP1, PPA2, ZNF770, OBI1, RPS4X, MMD, HSPB1, DGKA, DDX25, PCSK7, HROB, AFP, PSMB9, ARFGEF1, DEF6, FANCL, COX6C, IFT74,
RPL4, PRKCSH, GNAI2, BICDL1, AARS2, PIK3R3, SLC17A9, USP49, MTUS1, EFEMP2, SLC2A4, SPATA13, IFT46, ZNF587, CPPED1, PPP2CB, CLIP1, CXXC4, LARP1, FBLL1, SLC9D1, RNF39, DNASE2, ANKRD20A3P, VWA5B2,
PIP4P2, SPINT2, APOL2, NDUFAB1, ASTL, CLASRP, RFK, PPAN, SF3A1, ZC3H12A, COQ10A, STAT4, ENKD1, GGNBP2, GOT2, FAM3A, ABCC5, AOX1, TPT1, PIPOX, SNRNP200, SUMF1, YWHAZ, PLOD2, PRCP,
BAMBI, NPHP1, PTAR1, CYP3A43, NSFL1C, SPRYD3, LHPP, SYNJ1, PON1, RPL28, TRIM4, RBCK1, CLIC1, SPTBN4, DOCK4, ZSCAN16, ZNF296, FAS, COX16, EXOG, FEM1C, IFNGR1, STMN3, DIDO1, NEMF,
TIA1, MRPL13, MAD2L1BP, MRPS25, ZNF613, ZBTB38, GRPEL1, ZNF184, EIF2AK2, PLTP, ATP6V0D1, DNAJB9, CEP97, SETD6, COQ4, TRIM17, FGFRL1, KIFC1, ASF1B, DCTN5, C1S, ADA, TRIM35, SMIM12, ARMH3,
HDAC10, DNPEP, ELOA, AXL, COMMD3, PCDHB16, CAPS2, NECAP1, PPIL3, CENPP, GALNT4, FCSK, AEN, BTD, PLOD3, S100A10, VPS53, ERVK3-1, NLRC4, CLIC4, GCLM, PLEKHG5, GOSR2, AADAT, ZFP69,
CDH24, CCDC61, ITSN2, C20orf204, COMMD6, CLASP2, EPB41L4B, SCNN1D, UNK, RGS9, ULK4, TEAD3, SIMC1, USP37, RARS1, PSMD1, HSBP1L1, RAB1A, TNFAIP2, EEF1AKMT1, PFAS, CCDC88B, CBLB, CCDC121, CDKN1B,
ZCCHC4, CFAP418, PPFIA1, PITPNC1, NPC1L1, KIAA1958, CYP2E1, PHLDB2, HDLBP, SPPL2B, DPY19L4, MCRIP1, GLIS2, MLLT1, ZNF443, VEZT, NAT1, ARID2, TRIM52, KATNIP, PPIE, MRPL21, DNAJB14, PRSS12, GUK1,
KLHL38, AP1S2, EXOC5, IL13RA1, SEMA3G, GID8, TREX1, SCAMP3, CCNJ, CUL7, ZC2HC1C, KCTD10, ARMC5, LMBR1L, PDGFB, MPV17L, MADD, IL17RD, PPP2R1A, TRIB3, ZNF615, PGAM1, DHX34, PPP2R5C, EPC1,
GCNT1, MORN5, PHF5A, NOL8, SLC19A1, EXOC8, MTCH1, CITED2, ALDH7A1, MED4, CPNE1, FGFR3, TAOK1, ADSS2, HSPA1L, BLOC1S5-TXNDC5, RPL7, MAP4K3, RCL1, S100A1, PRR15, CIB4, ATG9A, MIB1, GNPNAT1,
TADA2B, PARP1, TNFRSF25, FARSB, RHBDD1, ANP32E, DBT, GARNL3, USB1, TRPV2, NCLN, UGCG, AAAS, MIGA1, TMEM200A, NCOA7, BCS1L, RAB30, CDCA5, HECTD3, MTHFD1L, IQCK, ACLY, B3GAT3, PREX1,
TTPAL, PFKFB1, DYNLT2, HERC3, FGFR1, EPB41, FAM241B, SERINC5, SATB2, TYW3, CRELD2, PLEKHA6, PLXND1, ANKRD6, FMR1, HARS1, FGF18, TNFRSF1A, CKS1B, ATOX1, DNM1, ERF, BPTF, FNDC3A, CCDC71,
HPN, ATRAID, DSTN, RPL36A, MCL1, NDUFA5, PIDD1, IPO9, UBE2G2, LRCH4, RTRAF, EHHADH, SMARCAD1, SLC30A7, CHAF1A, ABHD16A, ARFRP1, DPEP1, APBB2, AMER3, PSMB10, HSD11B2, BUB1, SPAG1, CYFIP1,
MTERF3, BST2, NCKAP5L, POFUT2, RMI2, SMIM8, PAICS, AKAP8L, POLA1, FBXO38, CLCN3, KAT2B, TTC13, COMMD1, RAB18, SDF4, RAB35, TEFM, ZNF320, MATCAP2, PCMTD1, CDT1, WDR48, CMC2, AGO4,
IL1B, CD72, PIK3C2B, CCDC38, MAN2C1, XAB2, KRAS, LTO1, PIGW, SAP30L, NRXN1, JMJD1C, HNRNPUL1, TBX15, MAP3K7, ZNF226, PLSCR4, BACH1, COMT, PDE5A, YIPF1, SPATA1, TRUB1, GLT8D1, SPTSSA,
UQCC4, UNC80, MACROH2A1, STUM, TIMM10B, ZC3H6, TBC1D8B, CXCL12, CACTIN, VRK1, NFATC4, MAP2K7, ANKRD24, CFAP119, IL17RC, DCTN2, PPARGC1A, ZUP1, MTR, NHLRC3, CFAP43, TMEM101, INTS14, CACNA1D, RBM28,
MAGED2, TRIM46, TMEM134, PSMD14, PIBF1, OSBPL9, CFL2, TRPC7, SKIDA1, TAFA2, MAGOH, ACE2, FOXO1, AP3S1, SLC37A3, DCAF13, APOF, RETSAT, HOMEZ, ARHGEF40, CDADC1, MICU3, RNF111, EFCAB14, BLZF1,
TSGA10IP, ACTB, MCM10, SPATA17, ZNF19, ASL, ZNF280D, DPF1, ACBD4, CKS2, KCND1, CDK19, TTC5, ANKRD46, ETV2, WDR72, APOBEC3D, GPR158, DCDC2, SLC27A5, CYP19A1, SLC30A10, ATAD1, EDC3, CREB3,
CREBRF, BCLAF1, AP3M1, ADRA1A, AIP, PHYKPL, SCNM1, TSNAXIP1, PDE6D, CYBA, MAOA, SLC25A15, DAXX, ZNF341, TGFBR3, RBM19, PFKL, ABHD13, HPR, SLTM, PRSS36, KPNB1, VAMP8, NSG2, NPW,
THBS1, CHIT1, MSANTD4, RTF2, PRSS48, LMO1, LRRC20, FANCC, TMEM86B, WDR55, GCDH, KHK, STK32B, PHF23, CDC16, AURKAIP1, PIK3R1, RAD23A, APOB, COPS2, ELMOD2, H2BC15, IMP3, BTBD1, EPHX2,
RASSF4, MARCHF8, RTF1, TMEM230, ELF3, DUSP5, RNF113A, NADK, PJA2, PROSER1, PCDHB2, ARL6IP1, PDCD4, NEDD4L, ZBTB20, NCEH1, RSRC2, THAP10, SACK1G, UBE2I, TMC4, POGLUT1, MED17, FN3KRP, ZNF17,
GSR, LSG1, PIF1, ATP5F1B, MTMR4, SDE2, MASTL, RRM1, IL34, ATPAF1, IFT56, CSKMT, CSNK1G1, LACTBL1, PARP16, CCDC30, SLC17A2, GRN, OSCP1, CSRNP2, KAT6A, PSME4, ARGLU1, CCZ1B, MALSU1,
IWS1, CEBPG, KDM3B, G3BP2, CEP120, RYK, HOOK2, DNAAF5, CTSK, DNAJC2, TBC1D15, CTSV, DDX55, MYRFL, MPZL2, AUNIP, TSKS, FAM237A, MAPK8, NDUFA8, PANX1, RAP1A, SREBF2, TECPR2, CEP152,
BAIAP2L2, CDK8, NUP98, MT1G, ZNF581, SUSD6, ARAP1, PIK3R2, MCEE, NRDE2, SLC44A1, PPP1R3C, NAF1, DESI2, MTMR7, SCG2, ATP2B1, DIABLO, JAG1, TSPAN4, PDGFRB, INPP5A, GMEB2, APOLD1, AZGP1,
FIG4, VEGFA, SF3A3, GORAB, TP53TG5, SDCBP, SSTR5, ZC3HC1, CALCOCO2, BRSK1, CDK14, MRPL30, JOSD1, PLA2G4D, LRIG3, NBPF1, SRRT, SSH2, COG1, HTR5A, MEIOB, PAQR8, PSMD4, DNAJB1, THUMPD1,
RPGR, NECAP2, C8orf82, SNAPC4, CD74, HERPUD1, GNAL, ESCO1, WDR5B, E4F1, PCK2, VCF2, RSL1D1, CCDC28A-AS1, FBXO41, RAVER1, SEPTIN11, SKIC2, NDUFS1, ELL2, CNPY4, DPP4, HSD17B4, RPS3, PIERCE1,
RWDD2A, NDUFA7, DHRS7B, NME6, CHAC2, ABHD6, AFF1, NRBP1, BAP1, DICER1, INTS10
